Organism: Gallus gallus
Source: Gene Ontology annotations
Aspect: biological process
Evidence codes: IEA electronic annotation; ISS sequence or structural similarity

Genes annotated directly (4):
- CHRM4 (cholinergic receptor muscarinic 4): involved in, IEA
- PLCB1 (phospholipase C beta 1): involved in, IEA
- CHRM2 (cholinergic receptor muscarinic 2): involved in, ISS; IEA
- CHRM3 (cholinergic receptor muscarinic 3): involved in, IEA

Further genes annotated to more specific terms (7):
- CHRM5 (cholinergic receptor muscarinic 5)
- HRH3 (histamine receptor H3)
- HRH4 (histamine receptor H3)
- ITPR1 (inositol 1,4,5-trisphosphate receptor type 1)
- LOC427545 (histamine H3 receptor)
- LOC428525 (histamine H3 receptor-like)
- PRKCB (protein kinase C beta)

GO term: G protein-coupled acetylcholine receptor signaling pathway
A G protein-coupled receptor signaling pathway initiated by a ligand binding to an acetylcholine receptor on the surface of a target cell, and ends with regulation of a downstream cellular process, e.g. transcription.
Identifier: GO:0007213
Synonyms: acetylcholine receptor signalling, muscarinic pathway; G-protein coupled acetylcholine receptor signaling pathway; muscarinic acetylcholine receptor signaling pathway
Parent terms: is a G protein-coupled receptor signaling pathway; is a acetylcholine receptor signaling pathway
Child terms with annotated genes: adenylate cyclase-inhibiting G protein-coupled acetylcholine receptor signaling pathway (7); phospholipase C-activating G protein-coupled acetylcholine receptor signaling pathway (4)
